microRNA set: negative regulation of T cell activation via T cell receptor contact with antigen bound to MHC molecule on antigen presenting cell (GO:2001189)
Species: Mus musculus
Database: miEAA, GO Annotations indirect mature

microRNAs (11):
- mmu-miR-1964-5p
- mmu-miR-1199-5p
- mmu-miR-466m-5p
- mmu-miR-466j
- mmu-miR-466d-5p
- mmu-miR-669m-5p
- mmu-miR-466k
- mmu-miR-466h-5p
- mmu-miR-466n-5p
- mmu-miR-466i-5p
- mmu-miR-466l-5p
